Organism: Homo sapiens
Source: Probes & Drugs

Targets (35):
- KCNE1 (potassium voltage-gated channel subfamily E regulatory subunit 1): cellular pActivity 4.09
- MAOB (monoamine oxidase B): inhibitor; biochemical pActivity 7.31
- TP53 (tumor protein p53): biochemical pActivity 4.55
- KCNQ1 (potassium voltage-gated channel subfamily Q member 1): cellular pActivity 4.09
- TRPV3 (transient receptor potential cation channel subfamily V member 3): cellular pActivity 6.21
- CYP2C19 (cytochrome P450 family 2 subfamily C member 19): biochemical pActivity 6.0
- TDP1 (tyrosyl-DNA phosphodiesterase 1): biochemical pActivity 4.6
- CDK8 (cyclin dependent kinase 8): biochemical pActivity 6.2
- MAOA (monoamine oxidase A): inhibitor; biochemical pActivity 7.23
- IP6K2 (inositol hexakisphosphate kinase 2): biochemical pActivity 5.24
- CYP1A1 (cytochrome P450 family 1 subfamily A member 1): inhibitor; biochemical pActivity 7.35
- XDH (xanthine dehydrogenase): biochemical pActivity 4.85
- RORC (RAR related orphan receptor C): biochemical pActivity 4.55
- MAPK14 (mitogen-activated protein kinase 14): biochemical pActivity 4.3
- CYP2C9 (cytochrome P450 family 2 subfamily C member 9): biochemical pActivity 5.9
- KCNH2 (potassium voltage-gated channel subfamily H member 2): cellular pActivity 4.49
- KCND3 (potassium voltage-gated channel subfamily D member 3): cellular pActivity 5.03
- CDK9 (cyclin dependent kinase 9): biochemical pActivity 5.9
- CYP2D6 (cytochrome P450 family 2 subfamily D member 6 (gene/pseudogene)): biochemical pActivity 4.9
- RAB9A (RAB9A, member RAS oncogene family): biochemical pActivity 5.5
- MAPK10 (mitogen-activated protein kinase 10): biochemical pActivity 5.24
- ALDH1A1 (aldehyde dehydrogenase 1 family member A1): biochemical pActivity 5.62
- FLT3 (fms related receptor tyrosine kinase 3): biochemical pActivity 6.03; cellular pActivity 6.68
- CYP1A2 (cytochrome P450 family 1 subfamily A member 2): biochemical pActivity 7.1
- MAPT (microtubule associated protein tau): biochemical pActivity 4.6
- CYP3A4 (cytochrome P450 family 3 subfamily A member 4): biochemical pActivity 5.55
- LMNA (lamin A/C): biochemical pActivity 4.85
- CYP1B1 (cytochrome P450 family 1 subfamily B member 1): inhibitor; biochemical pActivity 8.15
- NPC1 (NPC intracellular cholesterol transporter 1): biochemical pActivity 5.25
- MEN1 (menin 1): biochemical pActivity 4.65
- KCNA5 (potassium voltage-gated channel subfamily A member 5): cellular pActivity 5.48
- MAPK1 (mitogen-activated protein kinase 1): biochemical pActivity 4.4
- HIF1A (hypoxia inducible factor 1 subunit alpha): biochemical pActivity 6.1
- SMN1 (survival of motor neuron 1, telomeric): biochemical pActivity 4.72
- KMT2A (lysine methyltransferase 2A): biochemical pActivity 4.65

Compound: ACACETIN
